Organism: Homo sapiens
Source: Alliance of Genome Resources disease annotations
Evidence codes: IAGP association of genotype and phenotype

Associated genes (1):
- CSPP1 (centrosome and spindle pole associated protein 1): implicated, IAGP

Disease: Joubert syndrome 21
A Joubert syndrome that has material basis in homozygous or compound heterozygous mutation in the CSPP1 gene on chromosome 8q13.
Identifier: DOID:0110990
Synonyms: CSPP1-RELATED CONDITION; CSPP1-RELATED DISORDERS; JBTS21
Parent terms: is a Joubert syndrome
